Transcription factor: ZNF134 (zinc finger protein 134)
Species: Homo sapiens
Database: ChEA3 tissue library, cervix
Content: genes co-expressed with the factor in samples of this tissue

Co-expressed genes (300):
LLNLR-285B5.1, ZNF569, ZNF879, MEX3C, WASF3, TRPC1, ZNF730, KAT14, MAGEE1, ELOVL4, ZNF625-ZNF20, SH3BGRL2, EHD3, ZNF287, KLHL5, ZNF658, CPOX, IL17D, HERC3, ARL2BP, DZIP1, RAD23B, HDHD2, ZNF354C, DNAJB5,
SEPTIN2, C18orf54, SLAIN2, NUDT11, AP3S1, ELK3, TTLL11, MAP4K4, SH3RF1, LHFPL6, TRAM1L1, ADH5, ZNF658B, PCDHA11, VEZF1, AKIRIN1, ARL6, KATNAL1, ACTR2, ADD1, PCDH20, AIDA, HEBP2, ZNF436, CBX1,
DYRK3, CALM3, FHOD3, SGMS2, PCDHAC1, POLR3F, G3BP2, ZNF606, CBLL1, ZMYND11, PLAA, EDNRA, CDV3, NCBP2, PTMA, RPL36AP15, ZC4H2, DCTD, GID8, ZNF878, AMIGO2, NTM, TBX18, DSTN, SEC23A,
TOMM22, MAP9, UBE2R2, SPIN1, PREP, CORO1C, ZNF518B, SRPX, DESI2, CYGB, AC006116.27, TRIM60P18, HOXA1, COPS8, HOXA4, SLC26A7, SYT1, CYYR1, MCC, LCA5, TFPI2, RADX, FAM3C2P, HNRNPUL2, STEAP1,
SHC1, NEDD1, UBE2D2, FAM3C, ZFP36L1, YWHAQ, CTSE, VEGFC, DDAH1, SNAI2, CGGBP1, TDRP, PLPBP, PTHLH, GRPR, CCIN, PCDHGA7, ALKBH8, CCNY, MBOAT2, ENOPH1, HOXA2, PCDHGC3, ARCN1, CCND1,
SET, MATN3, ZSCAN23, GPR176, CSNK2A1, ZNF443, WIF1, CDR2, VSTM2L, RBM11, GPR19, BEX2, RAP2A, GPR150, GRIP1, BEX1, TSLIG3A, FBXL21P, KPNA3, EVA1A, RASL11B, RBM46, RAG1, PAQR9, TAF5L,
PCDHB6, SLC66A1LP, CAMK2N1, PLPPR5, RAMP2, MTPN, TMED2, CH17-296N19.1, KCTD8, WDFY1, MACROH2A2, ZNF211, SMAD4, RAB18, LVRN, MARCHF5, CCDC8, ZNF256, MAPKAP1, PCDHGB5, UAP1, GNPNAT1, TRNP1, AKAP3, ESM1,
FAM219A, ZNF112, ZNF726, LRRC63, FOXD1, TMBIM1, RPL7AP28, EFNB2, VTA1, PFN2, BBS7, DKK3, C4orf46, CTSV, YME1L1, PCDHGC5, TMEM184C, ZFP28, ANKRD40, SUGCT, ZBTB38, UBE2E3, ELFN2, FKBP1B, UNC5D,
TCF7L1, RP11-1365D11.1, FGF5, DKK1, COG6, ISM2, NAP1L2, CMPK1, CAP1, SMARCA5, B4GALT5, ANKRD50, ADAMTS6, ZFP69, IFT52, ZNF491, ZNF420, ASAH2B, B3GALNT1, WDR53, DTD1, ANTXR2, PGAP4, SEC24B, NAA20,
SFTPD, HMGN2P31, PCSK1N, DCBLD2, TMED7, RAB7A, ZNF560, METAP1, HMGA2, SGCB, ALDH1A3, HSD17B3, PLS1, LRATD1, IMPACT, BNIP3P17, SNPH, RGS20, EXOC5, DNAL4, PKIA, MYOM2, WASL, HDLBP, RP11-478C6.6,
PEA15, DCK, DENR, RP11-163O19.8, C12orf75, IL13RA2, UBE2K, SEPTIN11, C22orf23, PCNP, HMGB1, ZNF416, SMIM43, CTD-2623N2.3, EVC2, DYNLL2, PPP1R8, C19orf18, MAP7D1, GALNT5, PALM2AKAP2, SH2D5, RPSAP52, PNMA6A, CUL3,
NETO1, UBQLN1, KDM4D, CPNE3, FRRS1, EPHB2, REEP3, PRXL2B, ARSJ, RNF6, UBE2H, NET1, PJA1, STMN1, SMIM17, SCOC, PI4K2B, HAS2, LNX2, PRR18, RP11-810K23.10, KCTD17, COL22A1, IL20RA, PHC1P1
